positive regulation of SREBP signaling pathway
Bos taurus, Gene Ontology annotations

Any process that activates or increases the frequency, rate or extent of the SREBP signaling pathway.

Identifier: GO:2000640
Synonyms: positive regulation of SREBP-mediated signaling pathway; positive regulation of SREBP-mediated signalling pathway
Parent terms: is a positive regulation of intracellular signal transduction; is a regulation of SREBP signaling pathway
Regulates: positively regulates SREBP signaling pathway
Aspect: biological process
Evidence codes: IEA electronic annotation; ISS sequence or structural similarity

Genes annotated directly (2):
- PAQR3 (progestin and adipoQ receptor family member 3): involved in, IEA
- SPRING1 (SREBF pathway regulator in golgi 1): involved in, IEA; ISS
